# MC116

Organism: Homo sapiens
Source: Harmonizome dataset CCLE Cell Line Gene CNV Profiles
Set type: cell line
Association: gene-cell line associations by copy number variation of gene across cell lines
Measurement: copy number variation by microarray

High copy number (21):
- HEATR4 (HEAT repeat containing 4)
- TCP10L3 (t-complex 10 like 3 (pseudogene))
- DOCK3 (dedicator of cytokinesis 3)
- TMEM72-AS1 (TMEM72 antisense RNA 1)
- PRR5 (proline rich 5)
- SPACA5B (sperm acrosome associated 5B)
- SPACA5 (sperm acrosome associated 5)
- YY1AP1 (YY1 associated protein 1)
- SPATA31C1 (SPATA31 subfamily C member 1)
- GOLGA8DP (golgin A8 family member D, pseudogene)
- GOLGA6L1 (golgin A6 family like 1)
- LINC01193 (long independently transcribed non-coding RNA 1193)
- OR4F4 (olfactory receptor family 4 subfamily F member 4)
- PRR5-ARHGAP8 (PRR5-ARHGAP8 readthrough)
- SCARNA2 (small Cajal body-specific RNA 2)
- CFAP276 (cilia and flagella associated protein 276)
- ELAPOR1 (endosome-lysosome associated apoptosis and autophagy regulator 1)
- NF1P2 (neurofibromin 1 pseudogene 2)
- SFMBT1 (Scm like with four mbt domains 1)
- PKD1P1 (polycystin 1, transient receptor potential channel interacting pseudogene 1)
- RYR2 (ryanodine receptor 2)

Low copy number (31):
- SH3KBP1 (SH3 domain containing kinase binding protein 1)
- MCHR1 (melanin concentrating hormone receptor 1)
- EVI5 (ecotropic viral integration site 5)
- TUBBP5 (tubulin beta pseudogene 5)
- PTPN14 (protein tyrosine phosphatase non-receptor type 14)
- MGC27382 (uncharacterized MGC27382)
- HS1BP3 (HCLS1 binding protein 3)
- IL4I1 (interleukin 4 induced 1)
- NUP62 (nucleoporin 62)
- COP1 (COP1 E3 ubiquitin ligase)
- CDC42BPA (CDC42 binding protein kinase alpha)
- CCDC144BP (coiled-coil domain containing 144B, pseudogene)
- FAM106A (family with sequence similarity 106 member A)
- HAPLN1 (hyaluronan and proteoglycan link protein 1)
- FAM30A (family with sequence similarity 30 member A)
- MYO9A (myosin IXA)
- SEPTIN14P20 (septin 14 pseudogene 20)
- IDO2 (indoleamine 2,3-dioxygenase 2)
- LINC00989 (long independently transcribed non-coding RNA 989)
- RIMBP2 (RIMS binding protein 2)
- USP32P2 (ubiquitin specific peptidase 32 pseudogene 2)
- RAD21 (RAD21 cohesin complex component)
- LGALS9C (galectin 9C)
- BTBD9 (BTB domain containing 9)
- OR4N4 (olfactory receptor family 4 subfamily N member 4)
- ALG1L2 (ALG1 chitobiosyldiphosphodolichol beta-mannosyltransferase like 2)
- MARCHF8 (membrane associated ring-CH-type finger 8)
- KCNJ3 (potassium inwardly rectifying channel subfamily J member 3)
- MED30 (mediator complex subunit 30)
- SLC2A9 (solute carrier family 2 member 9)
- CACNA2D3 (calcium voltage-gated channel auxiliary subunit alpha2delta 3)
